GO term: negative regulation of chemokine (C-X-C motif) ligand 9 production
Species: Macaca mulatta
Database: Gene Ontology annotations
Description: Any process that stops, prevents, or reduces the frequency, rate, or extent of production of chemokine (C-X-C motif) ligand 9.
Identifier: GO:0035395
Synonyms: negative regulation of CXCL9 production; negative regulation of MIG production
Parent terms: is a negative regulation of chemokine production; is a regulation of chemokine (C-X-C motif) ligand 9 production
Regulates: negatively regulates chemokine (C-X-C motif) ligand 9 production
Aspect: biological process
Evidence codes: IEA electronic annotation

Genes annotated directly (1):
- OAS3 (2'-5'-oligoadenylate synthetase 3): involved in, IEA
